# regulation of epithelial cell differentiation

Organism: Homo sapiens
Source: Gene Ontology annotations
Aspect: biological process
Evidence codes: IBA biological aspect of ancestor; NAS non-traceable author statement

Any process that modulates the frequency, rate or extent of epithelial cell differentiation.

Genes annotated directly (4):
- ALOX15B (arachidonate 15-lipoxygenase type B): involved in, NAS PMID:11839751
- BLTP1 (bridge-like lipid transfer protein family member 1): involved in, NAS PMID:17190194
- CD24 (CD24 molecule): involved in, NAS PMID:16930538
- GATA3 (GATA binding protein 3): involved in, IBA

Further genes annotated to more specific terms (142):
- SRSF6 (serine and arginine rich splicing factor 6)
- DSG2 (desmoglein 2)
- CEBPB (CCAAT enhancer binding protein beta)
- GDF3 (growth differentiation factor 3)
- ROCK1 (Rho associated coiled-coil containing protein kinase 1)
- PLCB1 (phospholipase C beta 1)
- SERPINE1 (serpin family E member 1)
- CDH5 (cadherin 5)
- PAX8 (paired box 8)
- MIR1-1 (microRNA 1-1)
- ZEB1 (zinc finger E-box binding homeobox 1)
- MIR181A2 (microRNA 181a-2)
- VDR (vitamin D receptor)
- TP73 (tumor protein p73)
- ACVRL1 (activin A receptor like type 1)
- NME2 (NME/NM23 nucleoside diphosphate kinase 2)
- ABCA12 (ATP binding cassette subfamily A member 12)
- SPRED3 (sprouty related EVH1 domain containing 3)
- ADD1 (adducin 1)
- DSP (desmoplakin)
- MSX1 (msh homeobox 1)
- MED1 (mediator complex subunit 1)
- ETV4 (ETS variant transcription factor 4)
- WFDC2 (WAP four-disulfide core domain 2)
- MIR125B1 (microRNA 125b-1)
- IKBKB (inhibitor of nuclear factor kappa B kinase subunit beta)
- IL13 (interleukin 13)
- DSPP (dentin sialophosphoprotein)
- SPRR5 (small proline rich protein 5)
- PROC (protein C, inactivator of coagulation factors Va and VIIIa)
- ROCK2 (Rho associated coiled-coil containing protein kinase 2)
- MIR34A (microRNA 34a)
- DLL1 (delta like canonical Notch ligand 1)
- PRKCH (protein kinase C eta)
- VCL (vinculin)
- SPRED1 (sprouty related EVH1 domain containing 1)
- MIR181B1 (microRNA 181b-1)
- FOXC1 (forkhead box C1)
- KRT36 (keratin 36)
- CTNNB1 (catenin beta 1)
- CEACAM1 (CEA cell adhesion molecule 1)
- KLF7 (KLF transcription factor 7)
- MAFG (MAF bZIP transcription factor G)
- OSR1 (odd-skipped related transcription factor 1)
- TNFRSF1A (TNF receptor superfamily member 1A)
- TMEM100 (transmembrane protein 100)
- RPTOR (regulatory associated protein of MTOR complex 1)
- SFN (stratifin)
- NOTCH1 (notch receptor 1)
- NOTCH4 (notch receptor 4)
- KRT14 (keratin 14)
- MIR99B (microRNA 99b)
- HOXA7 (homeobox A7)
- STAT1 (signal transducer and activator of transcription 1)
- PAX2 (paired box 2)
- OVOL3 (ovo like zinc finger 3)
- MMP9 (matrix metallopeptidase 9)
- ERBIN (erbb2 interacting protein)
- TRIM16 (tripartite motif containing 16)
- NKX6-1 (NK6 homeobox 1)
- SFRP4 (secreted frizzled related protein 4)
- MIR29B1 (microRNA 29b-1)
- ZBED2 (zinc finger BED-type containing 2)
- ZDHHC21 (zDHHC palmitoyltransferase 21)
- GDF2 (growth differentiation factor 2)
- SGPP1 (sphingosine-1-phosphate phosphatase 1)
- LEF1 (lymphoid enhancer binding factor 1)
- KRT15 (keratin 15)
- SHOC2 (SHOC2 leucine rich repeat scaffold protein)
- CAV1 (caveolin 1)
- NCOA3 (nuclear receptor coactivator 3)
- DSG1 (desmoglein 1)
- ZFP36 (ZFP36 zinc finger CCCH-type)
- SULT2B1 (sulfotransferase family 2B member 1)
- FOXE3 (forkhead box E3)
- ERRFI1 (ERBB receptor feedback inhibitor 1)
- LHX1 (LIM homeobox 1)
- BMP6 (bone morphogenetic protein 6)
- JAG1 (jagged canonical Notch ligand 1)
- SPRY1 (sprouty RTK signaling antagonist 1)
- MACROH2A1 (macroH2A.1 histone)
- MIR21 (microRNA 21)
- SOX9 (SRY-box transcription factor 9)
- FOXJ2 (forkhead box J2)
- S1PR2 (sphingosine-1-phosphate receptor 2)
- BMP2 (bone morphogenetic protein 2)
- KRT84 (keratin 84)
- MIR150 (microRNA 150)
- ZFP36L1 (ZFP36 like 1 zinc finger CCCH-type)
- MIR495 (microRNA 495)
- BAD (BCL2 associated agonist of cell death)
- REG3G (regenerating family member 3 gamma)
- MACROH2A2 (macroH2A.2 histone)
- IFNG (interferon gamma)
- VEGFA (vascular endothelial growth factor A)
- MIR204 (microRNA 204)
- CLDN5 (claudin 5)
- MIR518B (microRNA 518b)
- BMP4 (bone morphogenetic protein 4)
- ESRP1 (epithelial splicing regulatory protein 1)
- BTG1 (BTG anti-proliferation factor 1)
- CYP27B1 (cytochrome P450 family 27 subfamily B member 1)
- KDF1 (keratinocyte differentiation factor 1)
- IPO7 (importin 7)
- TNF (tumor necrosis factor)
- RFX3 (regulatory factor X3)
- PAX4 (paired box 4)
- LIF (LIF interleukin 6 family cytokine)
- MIR10A (microRNA 10a)
- OVOL2 (ovo like zinc finger 2)
- F11R (F11 receptor)
- AQP3 (aquaporin 3 (Gill blood group))
- FGF2 (fibroblast growth factor 2)
- AJAP1 (adherens junctions associated protein 1)
- COPS3 (COP9 signalosome subunit 3)
- MAFF (MAF bZIP transcription factor F)
- ZNF800 (zinc finger protein 800)
- RHOB (ras homolog family member B)
- EXTL3 (exostosin like glycosyltransferase 3)
- IL1B (interleukin 1 beta)
- MIR302A (microRNA 302a)
- MIR18B (microRNA 18b)
- MIR200C (microRNA 200c)
- FOXN1 (forkhead box N1)
- IL20 (interleukin 20)
- NFE2L1 (NFE2 like bZIP transcription factor 1)
- REG3A (regenerating family member 3 alpha)
- GDNF (glial cell derived neurotrophic factor)
- APOLD1 (apolipoprotein L domain containing 1)
- MESP1 (mesoderm posterior bHLH transcription factor 1)
- VEZF1 (vascular endothelial zinc finger 1)
- PROM1 (prominin 1)
- SPRED2 (sprouty related EVH1 domain containing 2)
- FOXJ1 (forkhead box J1)
- MIR199B (microRNA 199b)
- TLR9 (toll like receptor 9)
- PKP1 (plakophilin 1)
- PRKX (protein kinase cAMP-dependent X-linked catalytic subunit)
- SPRY2 (sprouty RTK signaling antagonist 2)
- ATOH8 (atonal bHLH transcription factor 8)
- S1PR3 (sphingosine-1-phosphate receptor 3)
- NUMA1 (nuclear mitotic apparatus protein 1)

Identifier: GO:0030856
Parent terms: is a regulation of cell differentiation; is a regulation of multicellular organismal development
Regulates: regulates epithelial cell differentiation
Child terms with annotated genes: negative regulation of epithelial cell differentiation (41); positive regulation of epithelial cell differentiation (68); regulation of polarized epithelial cell differentiation (1); regulation of endothelial cell differentiation (45); regulation of epidermal cell differentiation (53); regulation of hepatocyte differentiation (1); regulation of lung ciliated cell differentiation (4); regulation of lung goblet cell differentiation (1); regulation of odontoblast differentiation (11); regulation of lens fiber cell differentiation (7); regulation of intestinal epithelial cell development (2); regulation of epithelial cell differentiation involved in kidney development (13)
